Organism: Homo sapiens
Source: Enrichr library Rummagene transcription factors
Set type: gene sets mined from supplementary tables of open-access papers
Resource: https://rummagene.com/

Genes (55):
- BCL6 (BCL6 transcription repressor)
- BHLHE40 (basic helix-loop-helix family member e40)
- BTG2 (BTG anti-proliferation factor 2)
- CEBPB (CCAAT enhancer binding protein beta)
- CITED2 (Cbp/p300 interacting transactivator with ED-rich tail 2)
- CREG1 (cellular repressor of E1A stimulated genes 1)
- DEK (DEK proto-oncogene)
- DLX5 (distal-less homeobox 5)
- EGR3 (early growth response 3)
- ELK3 (ETS transcription factor ELK3)
- ELL2 (elongation factor for RNA polymerase II 2)
- FOSL2 (FOS like 2, AP-1 transcription factor subunit)
- GATA3 (GATA binding protein 3)
- HCFC2 (host cell factor C2)
- HMGA1 (high mobility group AT-hook 1)
- HMGB2 (high mobility group box 2)
- HOPX (HOP homeobox)
- HOXA9 (homeobox A9)
- HTATIP2 (HIV-1 Tat interactive protein 2)
- IRF6 (interferon regulatory factor 6)
- IRX5 (iroquois homeobox 5)
- KDM5B (lysine demethylase 5B)
- KLF3 (KLF transcription factor 3)
- KLF4 (KLF transcription factor 4)
- KLF5 (KLF transcription factor 5)
- MAF (MAF bZIP transcription factor)
- MSX2 (msh homeobox 2)
- MYCL (MYCL proto-oncogene, bHLH transcription factor)
- MYCLP1 (MYCL pseudogene 1)
- NFIB (nuclear factor I B)
- NFIL3 (nuclear factor, interleukin 3 regulated)
- NOTCH2 (notch receptor 2)
- NR2F2 (nuclear receptor subfamily 2 group F member 2)
- POLR3K (RNA polymerase III subunit K)
- PPARA (peroxisome proliferator activated receptor alpha)
- PPARD (peroxisome proliferator activated receptor delta)
- PTTG1 (PTTG1 regulator of sister chromatid separation, securin)
- PTTG2 (pituitary tumor-transforming 2)
- PTTG3P (pituitary tumor-transforming 3, pseudogene)
- RARG (retinoic acid receptor gamma)
- RORA (RAR related orphan receptor A)
- RXRA (retinoid X receptor alpha)
- SOX9 (SRY-box transcription factor 9)
- SP110 (SP110 nuclear body protein)
- TGIF1 (TGFB induced factor homeobox 1)
- TRIM29 (tripartite motif containing 29)
- VDR (vitamin D receptor)
- VEZF1 (vascular endothelial zinc finger 1)
- YBX3 (Y-box binding protein 3)
- ZFP36L2 (ZFP36 like 2 zinc finger CCCH-type)
- ZNF486 (zinc finger protein 486)
- ZNF506 (zinc finger protein 506)
- ZNF679 (zinc finger protein 679)
- ZNF722 (zinc finger protein 722)
- ZNF735 (zinc finger protein 735)

Gene list: PMC2766255-pone.0007651.s003.xls-GO29 Transcription Factors-ENSG00000148516 ZEB1
Study: PMC2766255
